Organism: Homo sapiens
Source: Harmonizome dataset DISEASES Text-mining Gene-Disease Association Evidence Scores
Set type: disease
Association: gene-disease associations from automated text-mining of biomedical literature
Measurement: association by text-mining

Genes (445):
L1CAM, HYDIN, GFAP, SPAG6, NRCAM, NAPA, SNPH, CRLF1, AQP4, CCDC85C, FOXC1, RFX4, AQP1, AFP, NF1, FKTN, SYP, KIAA0586, CNTN6, LRG1, DPCD, POMT2, CEP120, POMT1, RFX3,
CFAP52, FGFR2, IFT56, VANGL2, PIK3R2, NES, RICTOR, MNS1, AGBL4, NME7, TTLL6, ALB, ASRGL1, ENO2, SPEF2, MARK3, PRB3, SPAG16, CCDC85A, MBP, AGAP3, PLAT, AIF1, IFT46, SATB2,
TTLL1, AK7, IDS, TGFB1, DEFB127, RINL, PLG, MBOAT7, NFIA, FOXJ1, HLX, POMGNT1, SFMBT1, IFT88, NFIX, AVP, SLC25A16, ARFGEF2, BRD4, SCAND2P, FOSB, PAFAH1B1, FGFR3, PTER, ULK4,
NCAN, MYO18A, PLAC1, FKRP, PTPRZ1, TTR, SRGAP3, NPFFR2, SPAG17, NME5, STK36, SACS, ADCK2, ATXN1L, CELSR2, PAFAH1B3, SCLT1, AKT3, ST14, MYH10, PACRG, PKD1L1, PCDH18, CDH2, MTOR,
E2F5, RXYLT1, SLC6A5, HGFAC, NPPA, IFT172, LAMC3, ETV2, FN1, CRPPA, TRIM3, SEC24D, PAFAH1B2, TMEM67, CCDC28B, DAG1, NONO, AP1S2, PTP4A2, GJB6, CALB1, PTGDS, EXOC5, CEP164, CHAT,
KIF3A, CEBPZ, ATP8A2, POMC, ECRG4, CCDC85B, AJUBA, DNAAF1, MYO9A, CCDC88C, NMT1, PKD2, PACS1, DOLK, FOXP2, GMPPB, GNRH1, ARSB, FLNA, BICC1, NPFF, OFD1, PKD1, SNRPE, BARX1,
TWSG1, OR10K1, TGFB2, SLC41A1, NOTCH1, MAP3K4, PRDM9, TRIM37, DBI, WLS, DMBX1, SNX10, AVPR2, RBFOX3, NGF, TSC2, AAMP, GPC4, GLRB, SHH, NTF3, NPY, PARP9, SNX1, SCRT1,
ASPSCR1, MSI2, OR2Y1, PIK3CG, BCAN, POLL, SLCO6A1, MMP9, LIG3, PRICKLE2, ADAMTSL2, FTL, FTH1, FRY, ARSH, SRGAP2, SUFU, MSX2, OLIG2, CPT2, MRS2, MAPT, PRL, NR2E1, S100B,
VAC14, TAL2, AQP11, ADA, F2, TTL, EN1, KIF27, CYS1, SDHC, GLI3, TCIRG1, B3GLCT, CIC, MAPRE1, NFIC, PRAMEF9, TMEM216, IRF6, PRRC2A, SEBOX, ADO, FAM120A, IDUA, F3,
PANX1, WTIP, CD4, TNPO1, BOK, PARD3, IGFBP3, PURA, PATJ, ADRA1D, CES1, CRP, VIT, TH, ARVCF, NPR2, SERPINB3, NEFL, CETN2, PDE1A, NPS, CC2D2A, FGF2, LIAS, CDC42,
B4GALT6, DNAH9, OR5K1, COL4A1, PSEN1, FUCA2, SUCLA2, OTX2, AFDN, ADAMTS2, FZD3, EBP, GDNF, APOE, SLC7A11, GLRA1, PCM1, BDNF, FABP3, AKR1D1, IGF1, TJP1, ALDH1L1, WASL, RND3,
HCRT, NF2, TGFB3, CSK, ACAN, TF, PRIMA1, PTH, ARHGAP4, CYREN, ALPP, ALDH7A1, VLDLR, CALB2, FANCL, CNTN2, AQP5, MGAM, FXYD5, NR2C2, SST, LIN7A, SOCS2, SLC25A3, IMPACT,
FOXQ1, COL2A1, TOR1A, PDZD4, DSCAM, MKS1, PALS1, LDHC, TNC, FLVCR2, IDH1, GK, JAM3, CDON, TBR1, RAB23, ALPG, ALPL, GLE1, SLC6A19, ERP29, TP53, AQP3, F7, CD79A,
ZP2, RXFP2, ARHGEF7, HCCS, MSI1, CHRD, FKBP4, ADD3, MSX1, HAP1, SLC6A11, USP18, CRX, PTEN, PVALB, PITX2, ERAS, HBD, MCHR1, FGF8, SEMA3A, PIK3CA, NPHP3, CELSR3, QKI,
ARL6, PSEN2, BMP4, IHH, IDH2, ERCC6, MAN2B1, PAX6, CPVL, PAK4, AHSG, PARVA, IL6, DUSP3, KRT84, DNAAF4, RELN, COA8, COL4A2, ACP2, CITED2, STX4, SHOC2, ATP6V0A1, PYY,
YWHAB, VIP, ACHE, PAX2, NIPA1, GLI2, DLG5, CCK, ANK3, ST13, FGF1, TEF, DSP, AQP7, EDN3, CXCL1, CSPG4, ALX4, POLB, AQP8, METTL13, DVL2, GML, RRBP1, F5,
BSN, ZYX, GRM3, KLK8, MLX, KCNA5, MRPL49, BDKRB2, HPN, TIMP4, APOD, MAPK14, EFS, ADORA2A, EXTL3, IL10, AMBP, CNTF, GCH1, DES, XRCC6, NDUFB9, VIM, RAB27A, PTPN13,
NAA10, RASA1, MCOLN1, TCHH, PC, OR10K2, CORT, FANCC, BMP6, RER1, ADD1, SMARCA2, FANCD2, MTR, DCX, GRB2, CLU, GAL, AQP2, CALD1

Set: hydrocephalus
A cerebral degeneration characterized by an abnormal accumulation of cerebrospinal fluid in the ventricles of the brain, leading to progressive enlargement of the head. (Human Disease Ontology, DOID_10908)
